Organism: Homo sapiens
Source: Gene Ontology annotations
Aspect: biological process
Evidence codes: IBA biological aspect of ancestor; IEA electronic annotation; IMP mutant phenotype; ISS sequence or structural similarity; NAS non-traceable author statement

Genes annotated directly (10):
- KRT12 (keratin 12): involved in, IMP PMID:26758872; IBA
- KRT16 (keratin 16): involved in, ISS; IBA; IEA
- KRT6A (keratin 6A): involved in, ISS
- MEGF8 (multiple EGF like domains 8): involved in, IEA
- NHERF1 (NHERF family PDZ scaffold protein 1): acts upstream of or within, NAS PMID:25775275
- RIPK4 (receptor interacting serine/threonine kinase 4): involved in, IMP PMID:22197488
- TIMELESS (timeless circadian regulator): involved in, ISS; IEA
- TNC (tenascin C): involved in, IEA
- VCL (vinculin): involved in, IMP PMID:20086044
- YAP1 (Yes1 associated transcriptional regulator): involved in, IEA

Genes annotated directly: involved in, IBA (32):
- LOC100653049 (keratin, type I cuticular Ha4)
- SOX10 (SRY-box transcription factor 10)
- KRT19 (keratin 19)
- KRT24 (keratin 24)
- KRT37 (keratin 37)
- SOX8 (SRY-box transcription factor 8)
- KRT40 (keratin 40)
- KRT28 (keratin 28)
- KRT20 (keratin 20)
- GREB1L (GREB1 like retinoic acid receptor coactivator)
- KRT15 (keratin 15)
- KRT25 (keratin 25)
- KRT31 (keratin 31)
- KRT33B (keratin 33B)
- KRT35 (keratin 35)
- KRT26 (keratin 26)
- GREB1 (growth regulating estrogen receptor binding 1)
- KRT36 (keratin 36)
- KRT14 (keratin 14)
- KRT33A (keratin 33A)
- DAG1 (dystroglycan 1)
- KRT34 (keratin 34)
- KRT10 (keratin 10)
- KRT13 (keratin 13)
- KRT39 (keratin 39)
- SOX9 (SRY-box transcription factor 9)
- KRT38 (keratin 38)
- KRT9 (keratin 9)
- KRT23 (keratin 23)
- KRT32 (keratin 32)
- KRT17 (keratin 17)
- KRT27 (keratin 27)

Further genes annotated to more specific terms (235):
RHOC, VASP, DLX3, PALS1, PAX8, CD151, ENG, ITGB5, ADAM17, COBL, MYO9A, TGFBR2, GDF2, ACTG1, TSC2, TBX2, BSG, NOTCH1, KIF26B, PLXNB2, MTHFD1L, ARHGAP12, ITGB3, ACVR1, NRARP,
MIR21, MESP1, RASIP1, CCDC40, BCL2, SFRP2, SEMA3E, PRKX, FUZ, FOXH1, WNT11, TRAF6, DEAF1, HES1, HBEGF, WNK4, HS3ST3A1, TGFB2, BCL10, OSR1, GREM1, PAK1, MIR15B, KLHL3, CEP290,
FOXN4, PKD1, FLG2, MRTFA, ITGAV, CSF1R, CD44, TCAP, CCM2, CTNNB1, GDNF, MYC, KDF1, NKD1, GLI2, VEGFA, PERP, RHOB, RAB10, CELSR1, STIL, GATA3, MMP2, SIX1, DLL1,
WNT10A, WNT16, PROX1, STARD13, LGR4, DDR1, LIN7C, KRT71, WNT7A, ATP7A, IRX2, NOG, CASR, TGFB1, INTU, SEMA4C, SCRIB, WNT7B, DVL2, IFT122, TBX20, SLC39A12, BMP4, NPHP3, DLC1,
BBS5, MEF2C, ACTB, NRP1, FGF2, BTBD7, SOX11, DNAAF19, EHF, IHH, TBX18, FOXN1, COL4A1, CSNK2B, ITGA5, APLNR, SPRY1, MTHFR, ASB2, CAMSAP3, GRHL2, WDR1, FOLR1, PDCD10, PLA2G10,
MTSS1, NOTCH4, CEACAM1, MIR16-1, MET, NPNT, RHOA, ITGB1, GRHL3, MMP12, IRX3, CCDC39, MSN, SHH, LRP2, PDPN, BRSK2, RHBDF2, PLET1, FOXE1, PRICKLE1, TMEFF2, TCF21, SALL1, TOR1A,
TMEM59L, ARHGAP24, SLIT2, BMP2, KDR, MKKS, NOTCH2, HAND1, CTSZ, PTCH1, NKX2-5, SKI, CDC42, EDNRA, HS3ST3B1, RYR2, LRG1, PHACTR4, DSC1, BBS7, MTHFD1, SOX17, FGF10, PKHD1, GATA4,
HOXD11, FGF1, LHX1, ACVRL1, MICAL2, ZIC3, CTSH, SYNE4, FLRT3, EPHA2, KLK14, CITED1, RBPJ, SIX2, TIE1, TFAP2A, HES5, MKS1, DVL1, SETDB2, KDM2B, PRKD2, NKX2-1, CARMIL2, TACSTD2,
TGM3, IRX1, FGFR2, ARHGAP35, FOXD1, DLL4, PAFAH1B1, NDRG4, AIRE, BMP5, HOXA11, WNT5A, SRF, VANGL2, LMO4, BMP7, FLNA, PODXL, GPC3, OPHN1, IFT54, BRSK1, PKD2, BBS4, ZDHHC7,
DNAAF1, WDPCP, PAX2, COL5A1, NKX3-1, SH3BP1, WT1, RALA, SMO, SOX18

GO term: morphogenesis of an epithelium
The process in which the anatomical structures of epithelia are generated and organized. An epithelium consists of closely packed cells arranged in one or more layers, that covers the outer surfaces of the body or lines any internal cavity or tube.
Identifier: GO:0002009
Synonyms: epithelium morphogenesis
Parent terms: is a tissue morphogenesis; part of epithelium development
Child terms with annotated genes: morphogenesis of a polarized epithelium (25); morphogenesis of an epithelial sheet (40); morphogenesis of an endothelium (14); morphogenesis of embryonic epithelium (59); morphogenesis of follicular epithelium (1); initiation of neural tube closure (1); epidermis morphogenesis (19); convergent extension (4); epithelial tube morphogenesis (165); morphogenesis of an epithelial fold (3); dichotomous subdivision of an epithelial terminal unit (3); lateral sprouting from an epithelium (2); prostate gland epithelium morphogenesis (4); morphogenesis of a branching epithelium (60); renal vesicle morphogenesis (9); nephron epithelium morphogenesis (44); thymus epithelium morphogenesis (2)
